# adenylate cyclase-inhibiting adrenergic receptor signaling pathway

Organism: Rattus norvegicus
Source: Gene Ontology annotations
Aspect: biological process
Evidence codes: IBA biological aspect of ancestor; IEA electronic annotation; ISO sequence orthology; ISS sequence or structural similarity

An adenylate cyclase-inhibiting G protein-coupled receptor signaling pathway initiated by a ligand binding to an adrenergic receptor, and ending with the regulation of a downstream cellular process.

Genes annotated directly (4):
- Adra2a (adrenoceptor alpha 2A): involved in, IBA; IEA; ISO
- Adra2b (adrenoceptor alpha 2B): involved in, IBA; IEA; ISO
- Adra2c (adrenoceptor alpha 2C): involved in, IBA
- Adrb2 (adrenoceptor beta 2): involved in, ISS; ISO

Identifier: GO:0071881
Synonyms: adrenergic receptor, adenylate cyclase inhibiting pathway; adrenergic receptor, adenylyl cyclase inhibiting pathway
Parent terms: is a adenylate cyclase-inhibiting G protein-coupled receptor signaling pathway; is a adrenergic receptor signaling pathway
